Organism: Rattus norvegicus
Source: Gene Ontology annotations
Aspect: molecular function
Evidence codes: IBA biological aspect of ancestor; IDA direct assay; IEA electronic annotation; ISO sequence orthology; ISS sequence or structural similarity

Genes annotated directly (2):
- Gfpt1 (glutamine fructose-6-phosphate transaminase 1): enables, IDA PMID:10898949; IEA; IBA; ISO
- Gfpt2 (glutamine-fructose-6-phosphate transaminase 2): enables, IEA; ISS; IBA; ISO

GO term: L-glutamine:D-fructose-6-phosphate transaminase (isomerizing) activity
Catalysis of the reaction: D-fructose 6-phosphate + L-glutamine = D-glucosamine 6-phosphate + L-glutamate.
Identifier: GO:0004360
Synonyms: glucosamine-6-phosphate isomerase (glutamine-forming) activity; glutamine-fructose-6-phosphate transaminase (isomerizing) activity
Parent terms: is a amino acid transaminase activity
